Transcription factor: TCFL5 (transcription factor like 5)
Species: Homo sapiens
Database: ChEA3 tissue library, all tissues
Content: genes co-expressed with the factor in samples of this tissue

Co-expressed genes (300):
MRPS10P1, MAZ, PKP4, ENTR1, E2F1, SENP3, IRAK1, HDGF, KHSRP, IPO7, SSRP1, EIF3B, KPNB1, LMNB2, UBE2M, SMARCD2, MYBL2, INCENP, LRRC59, TOMM20, MRGBP, NACC1, U2AF2, RAD23B, UBE2S,
AP1S1, PPP1R14B, CENPB, HNRNPUL1, H2AX, TRIM28, XPOT, ZMYND19, FOXM1, EIF4G1, DVL1, PRPF19, NT5DC2, FBXL19, BLTP2, SEPTIN8, HNRNPL, ERF, SAPCD2, FKBP4, RAC3, PRRC2A, NOMO1, NUP205, PIK3R2,
PTPN11, ZBTB12, STUB1, PTPA, NELFB, TAOK2, GANAB, ANLN, GCN1, ALYREF, AHCY, LRPPRC, B4GALT2, NCAPD2, WDR5, EEF2, CDT1, RCC1, SPINDOC, ATAD3A, YBX1, ICMT, AKT1, HDLBP, HCN2,
PRPF8, CAD, ZNF768, UBQLN4, AARS1, NCAPG2, CERS2, APH1A, NME2, CEP55, UBA2, SLC4A2, RPS17, TFDP1, ZNF664, HUWE1, BTBD2, QSOX2, TRAF7, PRKDC, ATXN2L, PLCG1, HLCS, CLTC, PKMYT1,
LSM14B, SLC7A1, SLC25A10, KIFC1, DUS1L, SETD1A, PKM, THOP1, GIPC1, CDK16, PRC1, MTA1, CARM1, ZNF598, RANGAP1, VARS1, ADRA2C, FOXQ1, ARF3, SCYL1, PES1, LONP1, ATXN7L3, PTBP1, CDK2,
RNF187, KLC2, KDM5C, NOP9, LMNB1, RPL7A, PRKCSH, TNPO2, EPHB4, IPO4, TRIM37, TSSK5P, SLC2A4RG, ANKRD52, VAPB, UPF1, RNF40, ADIPOR2, PYCR1, POFUT1, CIZ1, BAG6, ATAD2, TPX2, SLC25A23,
XPO1, HOXC13, GTF3C1, HIRA, NOMO2, SNX12, MCM4, PPM1G, STRN4, CIT, RCC2, FUBP3, DAG1, SLC39A7, UBE3C, CDKN2C, SLC1A5, CLUH, RPS2P5, NPM3, TRRAP, MCM2, ABCA2, CRTAP, KCTD2,
ANKS6, SCAF1, ILF3, PTMS, EEF1A2, DNAJC5, NUP188, SNRNP200, MYBBP1A, GIT1, SLC27A4, EIF4B, SMG5, IRF2BP1, SF3B3, ABL1, CANX, CDC42BPB, PPP3R1, CSDE1, KIF1C, MTCH1, AP3D1, FOXK2, GSK3A,
AKT1S1, SBF1, HEATR1, DHX37, ASXL1, HOXD13, RACGAP1, MOGS, JPT2, FKBP10, UBA1, SF3A2, DDB1, TOMM40, INPPL1, CCT3, INTS1, PTGES2, USP5, CNOT1, HNRNPAB, MTSS2, NOC2L, IARS2, USP32,
CHERP, IQGAP3, TRAP1, LRRC45, HMG20B, TMEM250, CCDC85C, UBTF, CDKN2A, NEURL4, DLG3, HCFC1, BPNT2, CDC25A, LRP3, SMPD4, DDX54, KLF16, REPIN1, CSE1L, NSMCE3, UBFD1, SCRIB, ELK1, ARFGEF2,
BUB1B, CKAP5, POM121, EIF3C, GNB1, CTD-3141N22.1, PARP1, HASPIN, HSPA9, IPO5, LARP1, FGFRL1, FMNL2, YKT6, AGAP3, TM9SF4, SKIC2, YTHDF1, MCM3, TCOF1, DIDO1, ISOC2, POLD1, ELAC2, GFER,
HYOU1, CNNM3, RAB11FIP3, ZNF282, RPL12, ATN1, MLEC, FAM168B, STIP1, PYGO2, UBE2Q1, AXIN1, RAC1, TMEM129, MTA2, PIEZO1, MTMR1, ZNF777, NUP153, FOXC1, CTNNAL1, GJD3, NSUN2, LRFN4, PABPC1
